Organism: Homo sapiens
Source: ChEA3 tissue library, innate immunity
Content: genes co-expressed with the factor in samples of this tissue

Co-expressed genes (300):
TAOK1, TBL1XR1, AKAP9, APC, TTBK2, RSBN1, ZMYM4, DDX6, FAM199X, AKAP11, PHF3, NF1, FER, ZNF292, UBE3A, ZYG11B, PJA2, ERBIN, ZBTB44, MAN1A2, TMEM106B, LNPK, RPRD1A, PPP2R5E, EXOC5,
ANKRD26, KIAA1143, PANK3, SPAST, ARPP19, TPR, PCNX4, MIB1, SBF2, PARG, ANKRD13C, CLASP1, PDS5B, BLTP1, IPMK, NSD3, IMPACT, ATRX, BOD1L1, TASOR, TM9SF3, PCMTD2, ZMYM2, CSDE1, ZNF644,
SNAPC3, DPY19L4, SMAD5, ZNF638, SYNJ2BP, SMC5, SEPTIN7, MATR3, ZC3H6, SLC30A9, MINDY2, EIF4B, ZKSCAN1, ZNF770, HLTF, SCRN3, FBXO3, ZNF558, CANX, SETD2, DCAF17, TOP2B, HERC1, ARHGAP5, CLCN3,
G3BP2, CEP97, CAPN7, KMT2A, ZRANB1, MARCHF6, CEP290, BRD10, SPECC1L, SCAMP1, RNF20, TNKS, KDM3B, SLC12A2, USP47, ANKRD12, KAT6B, ZFP14, NUDT3, USP9X, GOLGB1, UBXN7, ALKBH8, KIF5B, NR2C2,
CPLANE1, STAU2, DHX40, PRKCI, NUCKS1, TRIM23, RAB11FIP2, GPAM, PREPL, TMOD3, ERC1, PTPN11, UBN2, TTC3, ZNF354C, SMC3, LIN7C, CCDC43, ACBD5, ZNF181, GSK3B, SPIN1, CLASP2, ZFP90, SLC39A10,
SERINC1, KLHL9, EIF4G3, QSER1, KDM3A, ZMYND11, CUL5, DNAJB14, LGR4, SLC25A36, VMA21, HACE1, ZBTB41, HELZ, CFAP97, PRKAR1A, SET, QKI, ZNF260, CASD1, TP53BP1, ARHGAP35, USP34, SACS, ALMS1,
TMCC1, AGO1, TRIM37, CNOT6, NKAPD1, LRRC58, ATAD1, CKAP5, GPSM2, HACD3, CASC3, DDHD2, ZNF12, DOCK7, C2CD5, BAZ2B, LZIC, DPYSL2, CEP57, EGLN1, PPP1R12A, SIPA1L2, CUL4B, ZNF286A, SEPTIN2,
OGA, TCF12, RSF1, ZNF160, FBXO45, KIDINS220, ANKRD50, CCDC112, TULP4, GAN, RP11-382A20.3, RABEP1, FBXW11, CHD6, DZIP3, KATNAL1, PHF20L1, MTX3, KBTBD7, AP2B1, HIPK1, CEP170, ZC3H14, CLCC1, FBXO11,
TMOD2, KDM5B, GAB1, SLF2, CDKN1B, TMEM170A, ARHGEF9, MXI1, KLF7, CHD7, AGGF1, PHIP, USP22, NR3C2, ZNF772, ZNF606, AASDHPPT, SMARCC2, SPTBN1, ZNF518B, KTN1, MBTD1, DPY19L3, EFCAB7, PHF14,
SOCS7, DIPK2A, MSL1, OBI1, ZNF512, DENND5B, CBX5, PUM2, KIAA1958, KLF12, ZNF25, HNRNPR, RABGAP1, BBX, AGTPBP1, APPL1, PRKAB2, IPO9, B3GALT2, BPNT2, LSM14A, ZNF532, NONO, ZMAT3, ZC3H13,
ABI2, ZFYVE9, RANBP6, ZBTB18, CMTM4, LIX1L, DYNC1H1, KCTD3, ZFP1, ROCK2, TCF20, PIP4K2B, TMTC2, MRTFB, ARB2A, DYNC2H1, NEK1, ANKRD17, NAP1L1, DACH1, SCRN1, RUFY3, YLPM1, KIF3A, LRP6,
NBEA, RORA, PLCB1, CDC42BPA, AKT3, PLEKHA8, TMTC4, WNK3, LDLRAD4, FNBP1L, RO60, ZNF510, ZFP30, SEPTIN11, PRRC2B, PTPN13, CASK, RFX3, ATP2B4, NCKAP1, TAF1, KLHDC10, BICD1, DPP10, TRIM2

Transcription factor: ZNF148 (zinc finger protein 148)
